# nuclear import signal receptor activity

Organism: Xenopus laevis
Source: Gene Ontology annotations
Aspect: molecular function
Evidence codes: IEA electronic annotation

Combining with a nuclear import signal (NIS) on a cargo to be transported, to mediate transport of the cargo through the nuclear pore, from the cytoplasm to the nuclear lumen. The cargo can be either a RNA or a protein.

Genes annotated directly: enables, IEA (15):
kpna7.S kpna4.S kpna4.L ipo5.L kpna3.S kpna1.L kpna3.L snupn.L kpna1.S kpna6.L kpna2.L kpna2.S kpna7.L ipo5.S kpna6.S

Identifier: GO:0061608
Parent terms: is a nucleocytoplasmic carrier activity
